GO term: positive regulation of fatty acid beta-oxidation
Species: Sus scrofa
Database: Gene Ontology annotations
Description: Any process that activates or increases the frequency, rate or extent of fatty acid beta-oxidation.
Identifier: GO:0032000
Synonyms: up regulation of fatty acid beta-oxidation; up-regulation of fatty acid beta-oxidation; upregulation of fatty acid beta-oxidation
Parent terms: is a regulation of fatty acid beta-oxidation; is a positive regulation of fatty acid oxidation; is a positive regulation of lipid catabolic process
Regulates: positively regulates fatty acid beta-oxidation
Aspect: biological process
Evidence codes: IEA electronic annotation

Genes annotated directly: involved in, IEA (5):
- ABCD2 (ATP binding cassette subfamily D member 2)
- ABCD1 (ATP binding cassette subfamily D member 1)
- IRS2 (insulin receptor substrate 2)
- TWIST1 (twist family bHLH transcription factor 1)
- IRS1 (insulin receptor substrate 1)
